Disease: 3-methylglutaconic aciduria type 5
Species: Drosophila melanogaster
Database: Alliance of Genome Resources disease annotations
Description: A 3-methylglutaconic aciduria that has material basis in homozygous mutation in the DNAJC19 gene on chromosome 3q26.33.
Identifier: DOID:0110000
Synonyms: 3-methylglutaconic aciduria type V; DCMA; DCMA syndrome; dilated cardiomyopathy with ataxia; DNAJC19-related condition; DNAJC19-RELATED DISORDERS
Parent terms: is a autosomal recessive disease; is a cerebellar ataxia; is a 3-methylglutaconic aciduria; is a dilated cardiomyopathy
Evidence codes: IEA electronic annotation

Associated genes (1):
- CG7394 (uncharacterized protein): implicated via orthology, IEA based on DNAJC19 (Hsa)
